# Ubiquitin-like proteins (UBL)

Organism: Drosophila melanogaster
Source: FlyBase gene groups

Ubiquitin (UB) (5):
Ubi-p63E RpS27A RpL40 Ubi-p5E CG11700

Ufm1 proteins (UFM1) (1):
Ufm1

Sumo proteins (SUMO) (1):
- Sumo (Small ubiquitin like modifier)

Atg8 proteins (ATG8) (2):
Atg8a Atg8b

Urm1 proteins (URM1) (1):
- Urm1 (Ubiquitin-related modifier 1)

Nedd8 proteins (NEDD8) (1):
Nedd8

Atg12 proteins (ATG12) (1):
Atg12

Identifier: FBgg0001751
Child terms with annotated genes: Ubiquitin (UB) (5); Ufm1 proteins (UFM1) (1); Sumo proteins (SUMO) (1); Atg8 proteins (ATG8) (2); Urm1 proteins (URM1) (1); Nedd8 proteins (NEDD8) (1); Atg12 proteins (ATG12) (1)
